# developmental and epileptic encephalopathy 112

Organism: Homo sapiens
Source: GenCC gene-disease validity submissions

Genes (1):
- KCNH5 (potassium voltage-gated channel subfamily H member 5): strong (autosomal dominant, G2P) PMID:23647072 PMID:36307226; strong (autosomal dominant, PanelApp Australia) PMID:36307226

Identifier: MONDO:0957812
